Organism: Xenopus laevis
Source: Gene Ontology annotations
Aspect: cellular component
Further genes annotated only to more specific terms: 821
Evidence codes: IEA electronic annotation

Genes annotated directly (2):
- atl1.L (atlastin GTPase 1 L homeolog): located in, IEA
- atl1.S (atlastin GTPase 1 S homeolog): located in, IEA

GO term: endoplasmic reticulum subcompartment
A distinct region of the endoplasmic reticulum.
Identifier: GO:0098827
Parent terms: is a organelle subcompartment; part of endoplasmic reticulum
Child terms with annotated genes: endoplasmic reticulum membrane (822); terminal cisterna (3); endoplasmic reticulum tubular network (5)
